Relations of Homo sapiens FADS3 in MSigDB transcription factor motif sets, through Pathway Commons

FADS3 has its expression controlled by BACH1; BACH2; JUN; MYC; OR5I1; SREBF1; ZEB1; ZIC1.